SNAPC4 (small nuclear RNA activating complex polypeptide 4)
Homo sapiens, ChEA3 tissue library, fibroblast

Content: genes co-expressed with the factor in samples of this tissue

Co-expressed genes (300):
MAP2K7, TEPSIN, RAB6C, GMEB1, EML3, SLC25A25, RASSF9, ACTA1, CXXC5, INTS1, HCFC1R1, SCRIB, PAICSP1, SF3A2, ZFAND3, PAXIP1, MTA1, SNRNP70, MGRN1, NACC1, NEURL4, CEP76, MARK2, SCAF1, TUBGCP6,
SYMPK, RP11-346C16.4, TMEM168, RPS16, PRKCSH, PRRC2A, BAG6, ANAPC2, U2AF2, PPP6R1, SH3GLB2, KCNN1, FAM197Y7, KMT2B, SRRT, REXO1, ACIN1, CEP170B, PNLIPP1, AP2A1, AGO4, FAM197Y3, CAPN15, FOXH1, ZNF177,
DGKZ, PLCG1, PHRF1, CCAR2, PRR12, SF1, CLUH, PTBP1, INPPL1, MOGS, ARFGAP1, SPINDOC, VARS1, ACTG1P23, ATXN2L, TMEM259, HIRA, LLGL1, RHOT2, NELFB, CARM1, GRM1, CTB-50L17.10, CPSF1, TFEB,
DCAF15, FBXL19, EPN1, PIDD1, TADA2B, TELO2, DBN1, RAVER1, UPF1, PPP1R12C, GCN1, PCNX3, GANAB, ZMIZ2, ZNF598, TCF3, ATXN7L3, NDOR1, SLC44A4, GRK2, PACSIN2, CHERP, KLF16, RABL6, CDC34,
TNPO2, ILF3, PNPLA6, FAM135A, VPS37C, ATP13A1, FSCN1, PBX2, TRAF7, STRN4, CNOT3, ERF, KHSRP, ZBTB12, SLC4A2, EIF4G1, PLCB3, FOXP4, ZNF512B, MINK1, ERCC2, TAOK2, CLASRP, AGRN, SCAP,
SRRM2, TRIM28, CLSTN1, CSNK1G2, AP5B1, UBTF, PELP1, XAB2, RPL26P19, TMEM94, SENP3, SAFB, DLG4, MYBBP1A, ZDHHC8, PIK3R2, UBA1, GTF2H4, NLGN2, PSMD3, TTYH3, MYO9B, SUPT5H, SEC16A, CSNK1D,
CEP131, NECTIN2, CIC, VAV2, CDH24, GLYR1, DNM2, CDC42BPB, PIEZO1, AC079753.4, USF2, MED25, FBRSL1, ZNF865, KLHL17, LENG8, UBALD1, ATAD3A, ARHGEF1, TAF1C, SRF, EPHB4, RRBP1, ARHGDIA, SGTA,
SLC46A1, EDC4, HNRNPUL1, HDAC10, BCAR1, ZC3H7B, CLPTM1, CAD, ZNF777, SMG5, QSOX2, LRCH4, GPT2, TMEM63B, CACTIN, UBE2O, POLR2A, FZR1, LRFN4, RAB11FIP3, PES1, ATN1, GNB2, DHX37, HCFC1,
ACVR1B, NOC2L, KLC2, PTPA, HNRNPUL2-BSCL2, MIEF2, DAPK3, ANKRD52, SIN3B, BAHD1, BTBD2, ATAD3B, SUPT6H, SMARCA4, TRRAP, PCDHB9, RPTOR, CASKIN2, CPSF7, GSK3A, MIGA2, DAG1, LIMK1, BEND2, FLNA,
FBRS, RANGAP1, ARHGAP39, WDR6, C15orf62, SART1, SND1, TSC22D4, DGCR2, GALNT2, ZNF653, POLRMT, USP5, INO80E, SF3A1, LMF2, MLLT1, MEGF8, ULK1, DOT1L, PLXNB2, HNRNPL, TNK2, SMARCD1, TMEM240,
WIZ, NCOR2, MAP7D1, PRKACA, ACTN4, FKBP10, HGS, TYK2, SH3BP1, RAB35, MED24, LPCAT1, EEF2, GDI1, DHX38, USP19, SNRNP200, PTMS, FLII, SLC39A7, LONP1, CHTF8, FURIN, NOL6, MAPK8IP3,
SKIC2, NFE2L1, PTPRF, TRAF4, WNK2, INF2, NSMF, PLXNA1, EXOC7, TRABD, SYNGAP1, RPL30P15, HNRNPM, MAPKAPK2, AP3D1, AXIN1, DLST, POFUT2, PRPF19, CBARP, HYOU1, CABIN1, ABL1, MARK4, LEMD2
